Set: gbp1
Organism: Homo sapiens
Source: Harmonizome dataset GeneRIF Biological Term Annotations
Set type: biological term
Association: gene-biological term associations from literature-supported statements describing functions of genes
Measurement: association by literature curation
guanylate binding protein 1, interferon-inducible. Guanylate binding protein expression is induced by interferon. Guanylate binding proteins are characterized by their ability to specifically bind guanine nucleotides (GMP, GDP, and GTP) and are distinguished from the GTP-binding proteins by the presence of 2 binding motifs rather than 3. [provided by RefSeq, Jul 2008] (NCBI Entrez Gene Database, 2633)

Genes (6):
- CTNNB1 (catenin beta 1)
- STAT1 (signal transducer and activator of transcription 1)
- EGFR (epidermal growth factor receptor)
- CXCL10 (C-X-C motif chemokine ligand 10)
- ITGA4 (integrin subunit alpha 4)
- GBP1 (guanylate binding protein 1)
